# GRK2 (G protein-coupled receptor kinase 2)

Organism: Homo sapiens
Source: KEA3, PTMsigDB library
Content: substrates from PTMsigDB

Substrates (17):
HRH1, SLC9A5, MAPK14, SMAD2, KCNIP3, IGF1R, CHRM2, OPRD1, ADRB2, SNCA, EZR, CLTB, OPRM1, ADIPOR1, RDX, TBXA2R, MSN
